Organism: Xenopus laevis
Source: Gene Ontology annotations
Aspect: biological process
Evidence codes: IMP mutant phenotype

Genes annotated directly (2):
- nodal1.L (nodal homolog 1 L homeolog): acts upstream of or within, IMP PMID:20381352
- gdf3.S (growth differentiation factor 3 S homeolog): acts upstream of or within, IMP PMID:17239842

GO term: determination of left/right asymmetry in lateral mesoderm
The establishment of the lateral mesoderm with respect to the left and right halves.
Identifier: GO:0003140
Parent terms: is a determination of left/right symmetry; part of lateral mesoderm development
